peripheral portion of GPi
Homo sapiens, Harmonizome dataset Allen Brain Atlas Prenatal Human Brain Tissue Gene Expression Profiles

Set type: tissue
Association: gene-tissue associations by differential expression of gene across tissues
Measurement: gene expression by microarray

High expression (1370):
TRIM35, CEACAM20, FCN3, RAPGEF3, PYY2, CRYBB2, NKX2-2, MRGPRD, CHIA, P2RX3, LRRC41, INKA2, PAX4, FTH1, PRRT1, INAVA, HMGCS2, FTMT, HNF1A-AS1, USP17L25, BMP8B, ERN2, UPK2, CEND1, PRB4,
ACBD4, ZBTB47, MAGEB1, RPL12, ALPP, AQP7P1, KRTAP5-1, GNG13, REG4, DGCR5, MYOG, SF3B4, KRTAP11-1, KAAG1, SFMBT2, KCNJ5-AS1, ZNF750, TRAPPC14, APLN, CSH2, MAP1LC3A, MGAT5, TBATA, OR2W5, NKX2-3,
LGR6, ATP6V0E2, RARA, SAMD3, GAS8-AS1, RNF207, ALDOA, AVPR2, CD79A, SLC5A2, ZNF648, NKX6-2, GNG7, PP14571, ZNF814, LOC100131582, IRX1, SSTR3, LY6G5C, LOC113230, GOLGA2P11, HEPACAM, LTC4S, MIR22HG, MIER2,
VAMP1, SLC7A8, TMEM277P, RPL31P11, CYB5R3, VSIG10L, CSAG4, BAIAP2L2, WDTC1, ASB16, WFDC1, SIGLEC15, LTBR, VSIR, ATP6V0A4, HELZ2, DNAH17, SPN, FREM3, ZNF843, PNOC, CDK5R2, FHIP1A, SLC22A17, QRFP,
FOXE1, FAM95C, PIWIL3, SERHL2, ARC, CAMKMT, OR2T6, HCST, NUDT17, RTBDN, ADARB2-AS1, INSYN2A, OR10H2, POLR2A, TMEM191B, H1-7, DHRS11, ATXN3, DUX4L15, DCAKD, UFSP1, VWA7, ATP5MC1P5, KRT81, NCMAP,
FTH1P20, COX5A, CYB561A3, SLC13A5, MATN1, DCAF12L2, MTSS2, LCE1C, TAFA4, ADAM33, DLGAP3, SRSF6, OR2T12, LYPD3, TAFA5, TOMM20L, LCE4A, LHX8, RTN4RL1, KCNQ2, CPN1, NKX6-1, LOC401480, NR4A1, ART4,
CCDC70, KRTAP10-12, CHRNA4, EPHA2, VPS9D1, CLEC4M, IRAG1-AS1, PNKD, ATP10B, LOC100130264, ZNF707, LOC100128364, AVP, CDC42EP5, ALPG, CCL21, CYP46A1, OR2H2, NLRP14, SMIM22, OR13C4, NPHS2, CRTC1, IL2RB, CPA5,
BAALC, CCL22, LOC648771, LRTOMT, SLC38A3, RNPS1P1, SPATA12, S100A16, INHBC, ACKR5, OXT, OR5AP2, MCRIP2, AJAP1, BCAM, KRTAP6-1, GPR3, IL18R1, GNRH1, KCNAB2, FADS2, NDUFB7, UCN2, PDK2, TMEM175,
TMEM151B, TNXB, TRIM77, PLAC4, BAAT, TLCD1, HMX3, FITM1, CT47A11, SLC4A2, VCY, CYSLTR2, ZNF157, MTND4P12, PARP3, PEX26, SLC7A10, ZNF362, MT1H, PIPOX, OR6Y1, NEU3, KCNIP3, FAM138F, FTHL17,
VGF, PHGR1, SLC25A39, G0S2, EFNB3, CD4, KCNV2, RHPN1, SYNE3, PSORS1C2, ARX, TRIM47, FAM43B, TAS2R39, LINC00319, RAMP2, NANOS3, COMMD9, GABRQ, MROH7, HTR3C, KCNE5, MMRN2, ZNF575, HAGHL,
ASB15, FGF10, CHRNG, LMOD1, XRCC3, COL27A1, MYPOP, RNLS, ADARB2, RBAKDN, KIF24, IL9R, ADM2, JDP2, CTRB2, MT1M, CSPG4, ZFPM1, EPHX3, GAL3ST1, FBXL19, OR10H4, MIB2, CIMIP7, OLIG2,
ERVV-1, UMOD, MYADML, PRB3, LINC01126, RTN4RL2, CREB3L1, ALDOB, MRPS9, ZBTB7C-AS2, FHIT, TAAR5, KCNQ1, MT3, FOXN3-AS2, LAGE3P1, MSLN, PTMS, MGC16275, SMCR5, COL6A3, LOC100129455, TDH, OTUD6A, CSDC2,
LBX1, SDK2, TNP2, OR2T1, ENHO, MMP17, OR5C1, AWAT2, UPK3B, MLXIPL, C2CD4C, MAB21L3, RAB11B, TIMP4, XPNPEP3, CHCHD10, RHBDD3, MAFG-AS1, TLE2, TEDAR, MMD2, DUOXA1, AOC1, RHOG, NDUFA3,
CENPB, CDKN1A, GAGE6, PKM, DIPK1B, LHX6, MT1L, MUC6, GNG3, MYO9B, HES7, FST, ARMC12, LOC100131315, SHROOM2, OLIG1, ZBTB8B, TTC39A, PYCR2, LCE2D, LOC148430, SHISA4, FASTK, URAD, LCE1E,
WIPF2, ZCCHC24, TMEM86B, GAGE12J, POLD4, SYNGR2, LARGE2, KRTAP2-4, USP26, SLC34A2, NPW, PNMA5, ADGRB1, LOC644662, LINC01312, CISD3, CILP, TMPRSS6, SLC26A11, PRR27, RBM33, SMTNL1, DLX3, TMEM51, ZNF787,
MIR4435-2HG, ETV4, RPLP1, DCLK2, AKAP19, GPX4, NPAS3, EMC9, NBEAL2, RFNG, GPI, RHBDF1, LOC100128288, FAM181A, SFTA3, ZC4H2, IGFALS, LHPP, ALDH4A1, TPTEP1, BGN, ABHD1, SYT17, IL27, ATP8A1,
EPS8L2, BNIP3, TBXT, LRATD1, PTCH1, CACNG8, TPI1P2, MEFV, PSME3, FBXW10, ASB16-AS1, PYGM, CLDN2, HBQ1, OR2H1, ATP5PDP3, CBLL2, PTPN22, LRRC37A3, ACSF2, CHDH, RHBDL1, PHOX2A, CD180, CYP11B1,
TBC1D29P, FUT3, AUNIP, TTLL3, ZNF579, MMP28, MUC2, GPR83, PADI4, CNFN, PPDPF, LYNX1, PLA2G2A, VEGFB, RTN3, OPA3, PRSS55, AGBL5, NRSN2, ZMAT3, GAREM2, TP73, TPI1, SLC32A1, IQSEC2,
KRT17P5, RNF44, LCE1D, KRT72, MT1E, CORO6, TEX56P, GMPR, CRABP1, TSPAN11, OR4D10, FCHO1, GORASP1, UCA1, FAM89A, LOC100128164, ATP8B3, GGT5, XCR1, CASKIN1, GDF11, TBX5, KRTAP5-9, PLCH1, MYBBP1A,
SERPINF2, BRD3OS, VAMP2, PDE4A, MUC4, TUBG1, RTN4R, PRIMA1, LCAT, PRAF2, ACP3, CDC42EP1, PSMB10, LOC100287869, OR6C74, BCORP1, NUMBL, PRSS56, LINC00479, NSUN5, ERAS, SH3PXD2B, ANXA2R, SH3BGRL3, LHB,
SLC7A5, FGF3, ECE2, CNGB1, ODAD3, CTRB1, COX8A, SCN4B, GRIK4, LCE3E, WFDC10B, TAS1R1, MRPS25, MAPK10, KATNB1, FLJ13224, PGAM1P5, KRT85, MT1B, MBD3L3, MMP2, LRRC63, SHANK2-AS3, SHC2, SLC6A11,
TMEM179B, PPARGC1A, RETREG2, FXN, RAB1B, HCRTR1, GSTT1, INSL3, LRRC38, PDE1B, ERCC2, NDOR1, LGALS16, OCEL1, PCP4L1, WDR37, CCNQP1, PLA2G15, ATP5F1D, LHFPL3, NXF3, ZNF580, CYCS, IL36G, RAB40A,
C11orf16, INAFM1, HNF1B, C6orf136, GOT1, ELOB, DUSP15, DES, POLR2J2, MVP, MAS1L, TTC9B, BIN1, SEMG2, ACO2, NIBAN2, GPR176, MAGEB16, DMRTC1, SH2B3, ONECUT1, TRIM49, ADAM2, ANKRD18A, DRICH1,
GOLT1A, EXOC3L2, TGM7, ABHD12B, NEU4, MUC3A, ARHGAP33, FAM53C, LRRC26, RNF167, ZC3HC1, SHISA7, OR14I1, ADAMTS17, MSRB2, SLC25A27, TBC1D20, TSPAN10, ZKSCAN4, CCL18, GNRH2, GAMT, MRPL2, SLC35A4, CD7,
FBRS, LGALS13, LINC02897, ZBTB26, LOC389607, BBLN, ICOSLG, RESP18, GNB3, FAM167A, SLC16A1, TRPV6, PPP1R3G, CTSB, KIR3DL1, COL8A1, NICOL1, NCKAP5L, TNRC6C, RASL11A, FCER1G, HSPBP1, ARHGAP42, LINC00608, MT1X,
SLC25A47, CIDECP1, TMEM119, RITA1, CIMAP1D, EVC, ADGRG1, TMEM114, ROBO3, KCNJ5, MROH8, ALDH1B1, NIM1K, APOE, POMGNT2, GPR162, DDI2, VIPR2, SHISA5, HGC6.3, HTR1E, MAP1A, FHIP2B, FGF7, S100B,
IGF2-AS, SLC6A9, GPR37L1, NDRG4, NKX1-2, OR11H1, ACAN, SPINK7, CIDEB, ASCL5, LOC440084, GP5, KCNE4, CKMT1A, KCNJ16, NEU2, OR2M7, GABRA1, HEYL, NLGN4Y, KCNH2, RPS2P32, CIROZ, CATSPERZ, CNTNAP1,
GFER, BPIFB2, PRKAA2, APOA1, GSG1L, SPEM1, IFNL3, FAR2P1, MATCAP2, ARTN, NXPH4, TRIM29, GAD2, PLD6, ZNRF4, THBD, POLR2I, CIDEC, CRPPA, MAJIN, SCGB3A2, MGST3, DSCR10, LRP10, PHETA2,
ARRDC2, CCNF, PLA2G1B, LOC155060, LENEP, CMTM5, GFRA3, GLTP, OR1J4, PTH1R, DACT2, SNX22, TPTE2P3, RGCC, SPRYD7, CACNG4, ATP6V1G2, SLC6A1, RELL2, CYP4F8, MRPL12, MT2A, WFDC2, STRIP2, TNFRSF17,
NEUROG3, B4GALT2, TDRD10, IYD, SLC22A11, TICAM1, PIP, HHIP-AS1, EDARADD, FBXL14, TJP1, ADRA1D, C2orf76, SYNGR4, IFITM5, TBXA2R, OR52N4, THEM4, RAB31, LMF1, CTAG2, LPAR5, NAGLU, SPRR2E, SPDYE2,
SASH1, SLC52A1, MT1G, NDUFA8, SHARPIN, PPIC, WNT10A, ANGPTL4, LINC03122, TUBA4A, OR4C45, LRRN2, CGNL1, CPT1B, IL17RE, UBE2G2, SOX8, TBC1D10B, LHX1, HAMP, IL17D, SUMF2, DNAJC4, PLA2G5, PRSS2,
CALY, SEC14L2, ACSL5, ISLR, ATP5F1EP2, DENND2A, LRRC10, DNAJB12, NTN1, ASB18, CRIP3, MAST1, DYSF, ADA2, GLP2R, MYRF-AS1, NDUFS7, CCNY, FGG, FXYD7, PPP1R1C, BSCL2, IL17RB, OR10G2, CD8B,
CYP2B6, C20orf141, NTRK1, CSAG1, TMEM229B, IL15RA, SMARCD3, ETNK2, ARID3B, CACNA1I, GCAT, FSTL3, OR5L2, POU2AF3, FAM219A, XYLT2, KRTAP2-3, PFKP, SP5, PHLDA2, PIGQ, NDUFS8, ALDOC, ANKS1A, STRN4,
GABRB2, HES4, PDXK, DCST2, PGAP6, SNX15, CXCL16, KCNIP1, INPP5J, TM7SF2, TRPT1, ENO2, KLK13, HNF1A, USB1, SBF1, ZNF385A, CABP5, LANCL3, SIGLEC17P, CEACAM21, GPR153, UBL4A, TSPAN4, PRL,
TMEM120A, CORIN, PLLP, RNASE2CP, PGAP2, LCK, CLEC2L, SNPH, NSG1, TRIM74, KCNN4, ANO6, ORMDL3, NME2, CEBPD, USP54, PMCHL2, RAMP1, BDKRB2, KRTAP2-1, LOC339059, TLDC2, SLC19A1, PGM1, CLUH,
TMEM143, KCTD17, TREML2, SPOCK3, UPK3A, FLJ43681, YOD1, DZIP1, LOC401131, NMB, OR2V2, ZNF630, MET, PRR5, DRC12, DUS1L, CSN1S2AP, IGFBP7, CASS4, FOXS1, PGAM1, CHRM4, GYG2, FLJ25758, LRRC36,
UPP1, MDFI, CRYBB3, BMP7, PITX3, MT1A, TEX44, C2orf72, PTTG2, MNMIP1, CISD1, PMP2, LINC03040, HAGLR, DIPK1C, RAPSN, ORM2, GUCY2GP, OGT, CUTA, DUSP8P1, SMAD7, TMSB4Y, SCN3B, SETD5,
SOX18, SMIM24, GPR12, POLR1HASP, ESM1, GJA4, PXDC1, SMARCC2, OR8H2, PHPT1, ADRA1A, SMR3A, LINC00545, LOC100132062, FLJ32790, OLMALINC, PPP2R5D, KRTAP5-5, SLC48A1, RNPC3, GIMAP6, HRH1, ITIH3, C8orf74, GRM2,
RGS13, IQCF5, JAK3, ADGRF2P, DYNC2I2, C1orf122, SPACDR, GALR1, CIMIP2A, KIF13B, SLC25A23, C5orf52, CDKN2A, TRMU, PCSK6, ACOT7, SLC3A2, RAC3, NRN1L, SLC6A17, CLEC11A, USH2A, H4C16, ASB4, GAB4,
ATP5PD, GPR78, LOC389033, LDHD, ANKRD40CL, IL18BP, SPMAP2, DUSP7, NABP2, MORN1, FKBP10, ANKRD9, HS2ST1, SCARF2, FFAR1, NEXN-AS1, IL1R1, ERP29, AIPL1, CDIPTOSP, CIB2, LOC284009, CCIN, N4BP3, PPDPFL,
GABBR1, LOC100129291, SBK2, CACTIN, CIMAP3, ZMAT5, TSLP, ADAM29, TRPM4, SPANXN5, DEFB128, GSN, F2RL2, HCRT, TMEM278, CACNG1, FARP1, PHLDA3, TUBA3C, KIAA0930, PPP2R5B, YBX2, TUBA8, TMEM151A, C9orf163,
ABCG8, ZNF672, PCED1B, UCMA, IRX4, COL10A1, LINC00598, GAD1, BHLHE23, GNAZ, PRR32, CST5, LBX2-AS1, TAS2R4, KRT25, BPGM, SST, HBZ, NACC1, CHCHD5, DCAF8L2, HIPK4, KRT19, SCGB2A2, JADE3,
HCN4, LRRC74BNL, OSMR, ULBP1, NTSR2, GLI1, FBXO27, KRT14, PTPN18, PLA2G10, TMEM233, DGCR6L, HCCAT5, STXBP6, HBE1, LINGO4, DIO3OS, OTP, PEAR1, PRORSD1P, KRTAP10-6, KIR2DL1, ESRRG, TTC22, PLEKHB1,
GALNTL6, ALOXE3, MAPK8IP2, CD248, CASP16P, FAM178B, PDE6H, DGCR6, S1PR4, MEDAG, NHS, HMOX2, GPR15LG, CD37, CST3, CT55, KHDC1L, RAB3IP, XCL1, DEFB118, C1orf116, USP35, KIF12, NXNL1, SLC4A1,
BIRC3, OR4X2, GATD3, LINGO3, CLDN7, PNPO, ILRUN, FBXO16, MYG1, HLA-DRB5, TIMM50, SPATA2L, TRIM49B, AQP2, HCG26, DAB1, SLC12A4, H19, ECHS1, DDIT3, TF, STEAP1B, CIMAP1C, KRTAP19-8, OR4A15,
FFAR4, CHST13, PTPN14, RAB15, IGF1, HCN2, GAL, CD3E, IFNL2, SRRD, TMEM129, NPFFR1, LGI3, C12orf56, SF3A2, GPT, P2RX7, SOS2, B3GAT1-DT, PMCH, SLC25A1, ABHD4, PRMT2IP, KRTAP10-9, MYO7B,
SCGB3A1, APCDD1, BICRA, FKRP, TMEM72, GPSM3, ZNF324B, TMEM134, TRIM40, PTGER1, EIF4E1B, UBN2, DBH, FAM187B, PNMA3, LIME1, DIPK2B, DENND2B, TPP2, ZSCAN1, TMEM82, ISOC2, KRTAP1-3, TLL2, ABCG4,
VWC2L, SLC6A8, ZMIZ2, S100A13, FLJ22184, F7, PCSK1N, CCDC80, RASL10B, RHOF, DBNDD2, OPRL1, C20orf202, NME3, ZNF771, ZNF746, SHISA6, SESN2, GJB3, CSMD3, SERPINB9, PSENEN, NABP1, ADHFE1, MT4,
TCAF2, TNC, ACTC1, GSTM1, MFSD12, RASGRP2, PTCHD1, SPPL2B, EOLA1-DT, NKD2, ZNF592, SCUBE1, MARCHF2, CX3CL1, SLC52A3, MAPK13, MUC3B, CFC1, CATSPER2P1, ADGRA1, FGF8, TYSND1, HMHB1, CFAP119, MECR,
CYP4A11, FAM194C, PCDH15, MFGE8, SCRG1, HBA2, OR2W3, WT1-AS, SPRR1A, TIMP3, DBX2, ZNF668, AGRN, SLC5A7, DNAAF4, FZD9, MPP2, TMEM130, RAB20, STX16, PPP1R11, PRR22, MYRF, ZNF646, SLC25A18,
SIGMAR1, IFITM2, MALL, JAZF1, PNMA8B, SLC12A9, TP53TG1, ZAR1, MLEC, CSHL1, PNLIPRP2, HLA-DRB4, PCDH11X, DRP2, REEP6, ALAS2, VASP, MINAR2, TSACC, COX6B2, ATOSB, SCUBE2, ARHGDIG, CTBP1, PTTG3P,
DUX4L3, PRKAR2A, RCOR2, CLEC4G, NKAIN4, PRRX1, GPER1, TRIM51G, DUSP8, MYL3, ITGA5, MPP1, FAM223A, TMEM150B, RALGAPB, SPMIP5, BRS3, ABHD11, RNF5P1, CSRP3, CT62, KCNK1, FTL, RTL8C, SLC41A2,
CAAP1, SCLY, RANGRF, NAXD, HBA1, KRT17, ZSCAN4, LGI2, STAB1, PLXNB1, CARD19, PLA2G4F, ACSL6, NFIC, KRTAP10-10, LOC439951, FARSA, DMWD, WIPI1, BBOX1, PARP6, MLNR, SGSM2, FAM167B, CBLN2,
HLA-DRB1, DIRC1, C5orf58, SIK3, DEFB124, CYP4Z1, SGSM1, TMEM38A, GPLD1, NHERF2, HSPB8, MYL6B, CCL24, ARHGEF15, CEACAM19, CDH8, NAA10, BBS5, TSPYL2, MPEG1, KRT9, HMGA1, RPUSD1, KIF6, GNA12,
RNF126, LIMK1, SLFN13, ADAP1, PTTG1, LLGL1, SLC5A6, PGAM4, FIBIN, CRABP2, RTL3, GPR142, SPINK6, SEL1L2, AP2M1, HIC2, IL36A, AGER, ZSWIM7, SLAMF6

Low expression (248):
ASTE1, UTP3, SUZ12, PAN3, ZNF398, RFX3, KLC3, RAD18, ZNF136, PPFIA1, PICSAR, MAGEC3, DHX40, ARGLU1, ZBTB35, JMJD1C, RPS6KB1, RBM28, RC3H1, DDX10, PAPOLA, MYH6, BRD8, BMS1P1, DUOXA2,
DYNC2H1, CTBS, PTPN1, ZNF702P, ORC2, RMND5A, ZNF112, CUL4A, DIS3, SNW1, THUMPD2, MTMR1, GNB4, ARIH1, LTV1, CLUHP3, MPHOSPH10, SERBP1, DHX29, TMT1B, RSF1, ZNF41, ZMAT2, GOLGB1, HPS6,
MARCHF6, PRPF38B, MAGOHB, NONO, SEL1L, TRAPPC8, LOC388849, ZNF567, EML6, IREB2, FOXO3, BCCIP, OTUD4, CPSF6, UTP23, CST6, CYP2C8, MON2, UFL1, MED1, ETAA1, CCT6A2P, SHPRH, ZNF791, SRSF11,
PSIP1, SPATA31D1, LOC285074, SLC22A14, BIRC6, MRPL45, CREBRF, GABPB1-AS1, SACS, CCAR1, SUN1, MED6, NUCKS1, ACP1, PLRG1, LINC00239, CLK2, RBM25, ZNF12, TMCO2, BTAF1, THG1L, HPF1, THUMPD1, EPC2,
VPS37A, RCC2, PPM1B, STAG2, KLF13, MATN4, TOPORS, FRG1, PHIP, SVIL, ZNF268, PRPF40A, NIFK, LIAS, GUSBP3, EFHB, FMR1, NAA30, RAD51C, RGPD4, C1orf56, GPR183, CLK4, CLEC2A, LINC01560,
RETREG3, DBT, MATR3, NSUN3, MBTPS1, L1CAM, OGA, ZNF718, EXOC6B, HMGB1, SIPA1L2, DDX55, TOR1B, GGT6, ARID2, SRFBP1, NUCLEOLIN, BCOR, TXLNG, MED17, PUS3, TIPARP, HNRNPR, CEP89, BMPR1A,
PHAX, AKR1D1, UBA2, KRABD4, FBXO33, ITK, NUP133, POLI, ANKRD44, ABHD16A, INTS6, MORF4L2, PEX13, CIRSR, VEZT, WDFY1, PURB, GTF2H1, KIAA1586, AKAP10, ANKK1, ZNF230, GNL3, KHDRBS1, NBEAL1,
LONRF1, GOLGA6L9, ZMPSTE24, TYW1B, MTDH, IPO5, SUMO2, AMMECR1, KIN, MRPL3, SETSIP, CCT6A, TDP2, PAGE5, ARL5B, TERF1, CRIPT, PPP4R2, ZNF493, ICE2, ORMDL1, LARP7, LINC00667, PIGA, ZBED8L,
DUSP19, TRPM7, BCLAF1, MIR9-3HG, FPR2, CXCR2, POGZ, EIF1AX, RNF20, EIF1AY, SMCHD1, YTHDF2, ZNF514, THOC2, SCML1, USP1, RHOT1, SLC38A2, CHMP3, GON4L, PTK2, CCDC82, MED14, CTR9, MRE11,
SLU7, CCNG2, ODR4, CRBN, TMEM168, TMEM161B, ZNF451, MAT2A, UTP6, USP42, PARP1, RABGAP1, LOC100128416, COQ8B, CEP57, MACF1, RPUSD4, CEACAM6, PHF20L1, MMP13, HMGB1P1, CXorf38, PEX3
